Organism: Homo sapiens
Source: Enrichr library PheWeb 2019
Set type: genes mapped to variants associated with a trait
Resource: http://pheweb.sph.umich.edu/

Genes (21):
- AP000867.1
- C11orf96 (chromosome 11 open reading frame 96)
- CACNB4 (calcium voltage-gated channel auxiliary subunit beta 4)
- CLEC14A (C-type lectin domain containing 14A)
- FAM86C1P (family with sequence similarity 86 member C1, pseudogene)
- GABRA6 (gamma-aminobutyric acid type A receptor subunit alpha6)
- GABRB2 (gamma-aminobutyric acid type A receptor subunit beta2)
- IGSF5 (immunoglobulin superfamily member 5)
- KRTAP5-11 (keratin associated protein 5-11)
- LOXL2 (lysyl oxidase like 2)
- MYO3B (myosin IIIB)
- NUMA1 (nuclear mitotic apparatus protein 1)
- PCDH7 (protocadherin 7)
- PCP4 (Purkinje cell protein 4)
- RAB28 (RAB28, member RAS oncogene family)
- RP11-1102P16.1
- RP11-383H13.1
- SLC2A14 (solute carrier family 2 member 14)
- TP63 (tumor protein p63)
- TRIM67 (tripartite motif containing 67)
- ZBTB10 (zinc finger and BTB domain containing 10)

Gene set: Ingrowing nail
